Organism: Homo sapiens
Source: Enrichr library Rummagene kinases
Set type: gene sets mined from supplementary tables of open-access papers
Resource: https://rummagene.com/

Genes (262):
PPM1B, PLEKHA2, DZIP1, FKBP5, PARP8, FUS, WNT9A, SLC9A7, PREP, ARRDC3, CAT, PDE3B, ACTA1, TBPL1, GXYLT1, ZRANB1, KIAA1217, PHYHD1, PEBP4, OSBPL1A, ACVR2B, RNF146, CHD1L, HSPG2, YWHAG,
NDRG4, FBXO42, CECR2, HSPH1, PDE7A, SYNE2, DPYSL2, COTL1, CRIM1, C5AR1, HSD17B4, FOXO3, BTBD8, PM20D2, SNAP47, DHRS3, SLC22A23, PDZD2, RHOBTB1, TRPC1, POPDC2, PCNT, CSDC2, MKLN1, ULK1,
PPM1E, ABCG2, SLC7A8, KLHL3, DZIP3, ABAT, CPED1, DAAM2, ZNF189, CPNE8, SLC4A7, NCKIPSD, PANK1, C6, MFAP3, PKD2, UBR4, BEX1, ECE1, KRABD5, ERI2, FNDC3B, FGD4, MBOAT2, PHKA2,
IPO11, ALDH1L1, ZNF274, ARHGAP26, GPR137C, ACSS3, SLC25A12, ASIP, CREBRF, SHOC1, ATRNL1, RBBP6, PTPN14, ADAM28, SMC6, PPARA, TMEM71, LIN7A, ALDH6A1, DOCK5, TDRD9, CDKL5, PIK3CB, EPHA7, CLHC1,
COL23A1, RBL2, KDM3A, MTM1, JAK1, VCL, GBF1, SOS1, DDR2, NFATC2, ZNF483, SLC28A2, B3GALNT2, RPS6KA2, GALNT2, TPP2, METTL6, NBR1, SHC4, UNC80, SORT1, FAM135A, RASAL2, PRXL2A, ZNF827,
CEP350, KCNK1, JAK2, LPIN1, APBA2, MT-CO3, IRF6, PRICKLE2, ZMIZ1, VSTM2L, LDLRAD4, PDCD4, SOS2, PDLIM1, OGDHL, YAF2, MTR, LMO7, HMGN1, KLF15, GRK3, SLC15A2, RAD21, SUGT1, FAXC,
ZBTB16, IER5, ATAD2, SRCIN1, HBP1, TMTC1, GDAP1L1, ZNF106, USP53, SAMHD1, LTBP1, CRACR2A, CDK19, BEX2, INPP4B, COPS7B, BAIAP2, CBFB, AKTIP, LRIG1, XPO1, RNF217, RPGR, ARHGAP18, ARL13B,
IGF1R, SLC6A6, CCDC82, RMDN2, GREB1L, MBNL1, PHF21B, SPEF2, PCSK5, JARID2, LMOD1, ARHGAP24, HYAL4, GLRB, NAP1L3, SMAD9, PIK3IP1, CREB5, HPCAL4, EXOC6, KRABD3, PLCE1, KCNAB2, ZMAT1, RIDA,
IL6ST, KLF9, SHQ1, RRAS2, DMGDH, PCDH9, LEPR, INTS2, FSTL3, ABCA8, CALD1, RORA, TBC1D1, CFAP69, TCAIM, UBXN2B, PARVA, EPB41L4B, RANBP17, RIMOC1, TXLNB, CFAP58, SUCLG2, COLQ, ST8SIA5,
SLC25A29, SLC1A3, ANTXR2, ATG2B, BLMH, OSBPL6, FASTKD1, CHKA, SLC25A27, HEPH, DUSP11, GPHN, MTMR14, INSR, XPR1, DIXDC1, PTPN3, KLHL36, STRBP, TUBE1, IP6K3, YBX3, NPPB, HEG1, CCDC93,
NPHP4, ATP2C1, APPL2, MTUS1, ATOSA, LMTK2, UACA, NFE2L1, GABRB1, PTPN1, BRCA1, ANKRD33B

Gene set: PMC9528698-NIHMS1835045-supplement-Supp Table12 15.xlsx-TTN control-Gene TTN
Study: PMC9528698
